# TIMM8B

Organism: Homo sapiens
Source: Harmonizome dataset Pathway Commons Protein-Protein Interactions
Set type: interacting protein
Association: protein-protein associations from low-throughput or high-throughput protein-protein interaction data
Measurement: association by data aggregation

translocase of inner mitochondrial membrane 8 homolog B (yeast). This gene encodes a member of a well-conserved family of proteins with similarity to yeast Tim mitochondrial import proteins. This gene is encoded by a nuclear gene and is transported into the intermembrane space of the mitochondrion. When formed into complexes, these proteins guide membrane-spanning proteins across the mitochondrial intermembrane space before they are added into the mitochondrial inner membrane. This gene is adjacent to succinate dehydrogenase, subunit D (SDHD), in which mutations have been found in affected members of families with hereditary paraganglioma.[provided by RefSeq, Aug 2009] (NCBI Entrez Gene Database, 26521)

Genes (39):
- ATL3 (atlastin GTPase 3)
- BCAP31 (B cell receptor associated protein 31)
- CHCHD4 (coiled-coil-helix-coiled-coil-helix domain containing 4)
- EGFL8 (EGF like domain multiple 8)
- EMC1 (ER membrane protein complex subunit 1)
- ENDOD1 (endonuclease domain containing 1)
- ERLEC1 (endoplasmic reticulum lectin 1)
- FLOT1 (flotillin 1)
- GFER (growth factor, augmenter of liver regeneration)
- GLG1 (golgi glycoprotein 1)
- HACD3 (3-hydroxyacyl-CoA dehydratase 3)
- HADHB (hydroxyacyl-CoA dehydrogenase trifunctional multienzyme complex subunit beta)
- LMAN1 (lectin, mannose binding 1)
- MAX (MYC associated transcriptional regulator X)
- MYC (MYC proto-oncogene, bHLH transcription factor)
- NGLY1 (N-glycanase 1)
- NRF1 (nuclear respiratory factor 1)
- PGRMC1 (progesterone receptor membrane component 1)
- PHB1 (prohibitin 1)
- PHB2 (prohibitin 2)
- PIP4K2A (phosphatidylinositol-5-phosphate 4-kinase type 2 alpha)
- PRKCSH (PRKCSH beta subunit of glucosidase II)
- RABGAP1 (RAB GTPase activating protein 1)
- RER1 (retention in endoplasmic reticulum sorting receptor 1)
- RHOC (ras homolog family member C)
- SEC62 (SEC62 preprotein translocation factor)
- SEL1L (SEL1L adaptor subunit of SYVN1 ubiquitin ligase)
- SPAG5 (sperm associated antigen 5)
- SPCS2 (signal peptidase complex subunit 2)
- SPCS3 (signal peptidase complex subunit 3)
- SURF4 (surfeit 4)
- TAF1 (TATA-box binding protein associated factor 1)
- TIMM13 (translocase of inner mitochondrial membrane 13)
- TIMM8A (translocase of inner mitochondrial membrane 8A)
- TMEM38B (transmembrane protein 38B)
- UBC (ubiquitin C)
- UGGT1 (UDP-glucose glycoprotein glucosyltransferase 1)
- VAPA (VAMP associated protein A)
- VTI1A (vesicle transport through interaction with t-SNAREs 1A)

Link: http://www.ncbi.nlm.nih.gov/gene/26521
